microRNA set: Tat protein binding (GO:0030957)
Species: Homo sapiens
Database: miEAA, GO Annotations indirect mature

microRNAs (276):
hsa-miR-3614-3p hsa-miR-192-3p hsa-miR-4521 hsa-miR-5698 hsa-miR-548a-5p hsa-let-7c-5p hsa-miR-8054 hsa-miR-548ap-3p hsa-miR-3671 hsa-miR-139-5p hsa-miR-143-3p hsa-miR-548aa hsa-miR-1303 hsa-miR-222-3p hsa-miR-8053 hsa-miR-4428 hsa-miR-3680-3p hsa-miR-4464 hsa-miR-125b-5p hsa-miR-5681a hsa-miR-6758-3p hsa-miR-7-2-3p hsa-miR-342-5p hsa-miR-625-5p hsa-miR-3173-3p
hsa-miR-1295a hsa-miR-296-3p hsa-miR-548w hsa-miR-506-3p hsa-miR-93-5p hsa-miR-3972 hsa-miR-525-3p hsa-miR-487b-5p hsa-miR-1910-5p hsa-miR-548ay-5p hsa-miR-335-5p hsa-miR-182-5p hsa-miR-493-5p hsa-miR-421 hsa-miR-484 hsa-miR-155-3p hsa-miR-6738-3p hsa-miR-205-5p hsa-miR-16-1-3p hsa-miR-487a-5p hsa-miR-524-3p hsa-miR-6791-5p hsa-miR-4317 hsa-miR-33a-5p hsa-miR-6803-5p
hsa-miR-134-5p hsa-miR-1283 hsa-miR-6820-3p hsa-miR-320a-3p hsa-miR-548ad-5p hsa-miR-324-5p hsa-miR-497-5p hsa-miR-21-5p hsa-miR-548ar-5p hsa-miR-106b-5p hsa-miR-450a-2-3p hsa-miR-17-5p hsa-miR-6870-5p hsa-miR-3912-3p hsa-miR-659-3p hsa-miR-221-3p hsa-miR-6788-5p hsa-miR-4699-5p hsa-miR-1307-3p hsa-miR-629-3p hsa-miR-326 hsa-miR-548ak hsa-miR-4698 hsa-miR-1275 hsa-miR-382-3p
hsa-miR-656-3p hsa-miR-92b-3p hsa-miR-8087 hsa-miR-329-5p hsa-miR-548h-5p hsa-miR-615-3p hsa-miR-626 hsa-miR-6877-5p hsa-miR-493-3p hsa-miR-4524a-3p hsa-miR-7109-5p hsa-miR-34a-5p hsa-miR-145-5p hsa-miR-6870-3p hsa-miR-4772-5p hsa-miR-1238-3p hsa-miR-6072 hsa-miR-19b-3p hsa-miR-548p hsa-miR-6794-3p hsa-miR-144-3p hsa-miR-374b-5p hsa-miR-559 hsa-miR-6781-5p hsa-miR-520h
hsa-miR-6828-5p hsa-miR-3611 hsa-miR-6872-3p hsa-miR-3191-3p hsa-miR-424-5p hsa-miR-9500 hsa-miR-191-3p hsa-miR-432-3p hsa-miR-4685-3p hsa-miR-548am-5p hsa-miR-548aq-5p hsa-miR-4308 hsa-miR-450b-5p hsa-miR-548j-5p hsa-miR-6891-3p hsa-miR-545-3p hsa-miR-3121-3p hsa-miR-3613-3p hsa-miR-548o-5p hsa-miR-192-5p hsa-miR-6798-5p hsa-let-7i-3p hsa-miR-4709-5p hsa-miR-15a-5p hsa-miR-5702
hsa-miR-15b-5p hsa-miR-548ap-5p hsa-miR-3164 hsa-miR-548av-5p hsa-miR-30c-2-3p hsa-miR-544b hsa-miR-557 hsa-miR-5006-5p hsa-miR-6771-3p hsa-miR-4713-5p hsa-miR-130b-3p hsa-miR-101-3p hsa-miR-4667-3p hsa-miR-6751-5p hsa-miR-548k hsa-miR-6867-3p hsa-miR-520d-5p hsa-miR-607 hsa-miR-124-3p hsa-miR-520g-3p hsa-miR-548bb-3p hsa-miR-605-5p hsa-miR-7152-3p hsa-miR-548h-3p hsa-miR-548bb-5p
hsa-miR-548au-5p hsa-miR-507 hsa-miR-23b-3p hsa-miR-4292 hsa-miR-155-5p hsa-miR-744-5p hsa-miR-3176 hsa-miR-5002-5p hsa-miR-6510-3p hsa-miR-548d-5p hsa-miR-6876-3p hsa-miR-1200 hsa-let-7a-5p hsa-miR-6772-5p hsa-miR-6504-3p hsa-miR-31-5p hsa-miR-548l hsa-miR-548z hsa-miR-4328 hsa-miR-595 hsa-miR-3529-3p hsa-miR-8063 hsa-miR-378a-3p hsa-miR-670-3p hsa-miR-5195-3p
hsa-miR-3174 hsa-miR-586 hsa-miR-4696 hsa-miR-4525 hsa-miR-6784-5p hsa-miR-6731-5p hsa-miR-92a-3p hsa-miR-519d-3p hsa-miR-16-5p hsa-miR-5010-5p hsa-miR-125a-5p hsa-miR-193b-3p hsa-miR-100-5p hsa-miR-132-3p hsa-miR-548ae-5p hsa-miR-4469 hsa-miR-5197-3p hsa-miR-127-5p hsa-miR-598-3p hsa-miR-4287 hsa-miR-939-3p hsa-miR-6878-5p hsa-miR-671-5p hsa-miR-93-3p hsa-miR-548ab
hsa-miR-1202 hsa-miR-548ac hsa-miR-4450 hsa-miR-4324 hsa-miR-5186 hsa-miR-216a-5p hsa-miR-548i hsa-let-7d-5p hsa-miR-2115-3p hsa-let-7b-5p hsa-miR-4665-5p hsa-miR-7113-3p hsa-miR-524-5p hsa-miR-582-5p hsa-miR-412-3p hsa-miR-98-5p hsa-miR-19a-3p hsa-miR-20a-5p hsa-miR-215-5p hsa-miR-3935 hsa-miR-218-5p hsa-miR-6888-5p hsa-miR-644a hsa-miR-206 hsa-miR-548c-5p
hsa-miR-30a-5p hsa-miR-6887-3p hsa-miR-5572 hsa-miR-548t-3p hsa-miR-548d-3p hsa-miR-6809-5p hsa-miR-4468 hsa-miR-149-5p hsa-miR-6507-3p hsa-miR-512-3p hsa-miR-20b-5p hsa-miR-381-3p hsa-miR-6837-3p hsa-miR-8085 hsa-miR-937-5p hsa-miR-6073 hsa-miR-548b-5p hsa-miR-544a hsa-miR-497-3p hsa-miR-7111-5p hsa-miR-548as-5p hsa-miR-107 hsa-miR-4748 hsa-miR-455-3p hsa-miR-30c-1-3p
hsa-miR-3973 hsa-miR-4723-5p hsa-miR-3118 hsa-miR-548y hsa-miR-195-5p hsa-miR-1-3p hsa-miR-25-3p hsa-miR-4260 hsa-miR-4282 hsa-miR-548n hsa-miR-383-5p hsa-miR-4477a hsa-miR-921 hsa-miR-6838-5p hsa-miR-6131 hsa-miR-4289 hsa-miR-646 hsa-miR-196a-5p hsa-miR-6891-5p hsa-miR-4484 hsa-miR-376a-2-5p hsa-miR-5697 hsa-miR-103a-3p hsa-miR-3668 hsa-miR-33b-5p
hsa-miR-7-1-3p
